GO term: circadian rhythm
Species: Gallus gallus
Database: Gene Ontology annotations
Description: Any biological process in an organism that recurs with a regularity of approximately 24 hours.
Identifier: GO:0007623
Synonyms: circadian process
Parent terms: is a rhythmic process
Child terms with annotated genes: circadian regulation of gene expression (43); circadian behavior (11); circadian temperature homeostasis (2); circadian regulation of translation (1)
Aspect: biological process
Evidence codes: IBA biological aspect of ancestor; IDA direct assay; IEA electronic annotation; ISS sequence or structural similarity

Genes annotated directly (8):
- CRY1 (cryptochrome circadian regulator 1): involved in, ISS
- NFIL3 (nuclear factor, interleukin 3 regulated): involved in, IEA; IBA
- ARNTL (aryl hydrocarbon receptor nuclear translocator like): involved in, IDA PMID:20345751; IBA; IEA
- LOC100859276 (RNA-binding protein 4B): involved in, IBA
- PER2 (period circadian clock 2): involved in, IDA PMID:20345751
- CRY2 (cryptochrome circadian regulator 2): involved in, ISS
- PROKR1 (prokineticin receptor 1): involved in, IBA
- AANAT (aralkylamine N-acetyltransferase): involved in, IBA; IEA

Genes annotated directly: involved in, IEA (34):
LOC395944 SREBF1 LGR4 KLF10 THRAP3 ID2 NOS2 TOP1 HDAC1 NGFR TIMELESS NTRK3 IGF1 ARNTL2 BHLHE40 NTRK1 PROX1 NOCT NGF NRIP1 NTRK2 BHLHE41 KLF9 IMPDH2 NAMPTP1
EP300 HTR7L ATF4 NDUFA9 NCOA2 SIRT1 NR0B2 NFILZ ASS1

Further genes annotated to more specific terms (35):
A0A8V0Z118, BLOC1S6, BTBD9, CIART, CLOCK, EGR1, GFPT1, HCRTR2, HDAC3, HNRNPD, HNRNPU, KCND2, KDM2A, KDM5A, KDM8, KMT2A, LOC395100, MC3R, MYBBP1A, MYCBP2, NPAS2, NR1D1, NR1D2, NUDT12, OGT,
PASD1, PER3, PLN, PPARA, PPP1CA, PPP1CB, PPP1CC, RAI1, TNFRSF11A, USP2
